# exonucleolytic trimming involved in rRNA processing (GO:0000459)

Organism: Caenorhabditis elegans
Source: WormEnrichr library GO Biological Process 2018
Set type: genes annotated to a Gene Ontology biological process

Genes (9):
- exos-2 (Exosome complex component RRP4 homolog)
- exos-7 (Ribosomal RNA-processing protein 42)
- R02D3.8 (Exonuclease domain-containing protein)
- exos-8 (Ribosomal RNA-processing protein 43)
- M02B7.2 (Exonuclease domain-containing protein)
- crn-4 (3'-5' exonuclease crn-4)
- eri-1 (3'-5' exonuclease eri-1)
- exos-3 (Exosome complex component RRP40)
- exos-9 (Exosome complex component RRP45)
